# myoseptum

Organism: Danio rerio
Source: FishEnrichr library Anatomy GeneRIF
Set type: genes linked to the term through PubMed papers that mention both

Genes (9):
gpc4, cxcl12a, flt4, chodl, hdac1, mir126a, sulf1, lbx2, svep1
